# regulation of chaperone-mediated autophagy

Organism: Rattus norvegicus
Source: Gene Ontology annotations
Aspect: biological process
Evidence codes: IBA biological aspect of ancestor; IEA electronic annotation; IMP mutant phenotype; ISO sequence orthology

Any process that modulates the frequency, rate or extent of chaperone-mediated autophagy.

Genes annotated directly (1):
- Gfap (glial fibrillary acidic protein): involved in, IMP PMID:20797626; IBA; IEA; ISO

Further genes annotated to more specific terms (4):
Ctsa, Snca, Snrnp70, Plk3

Identifier: GO:1904714
Parent terms: is a regulation of autophagy; is a regulation of protein catabolic process
Regulates: regulates chaperone-mediated autophagy
Child terms with annotated genes: negative regulation of chaperone-mediated autophagy (3); positive regulation of chaperone-mediated autophagy (1)
